Phenotype: abnormal mitotic S/G2 phase transition
Species: Schizosaccharomyces pombe
Database: PomBase single-locus phenotype annotations
Description: A cellular process phenotype in which a cell does not execute a mitotic S/G2 cell cycle phase transition normally.
Identifier: FYPO:0008218
Parent terms: is a abnormal mitotic cell cycle phase transition

Genes whose perturbation gives this phenotype (1):
- mis3 (rRNA-processing protein Mis3): mis3-224 (amino_acid_mutation, Not assayed or wild type, cell growth assay) PMID:10947840
